Organism: Xenopus tropicalis
Source: Xenbase phenotype annotations

Genes whose perturbation gives this phenotype (1):
- pax9 (paired box 9): CRISPR PMID:32813698

Phenotype: increased apoptosis in head region
An increased occurrence of apoptotic process in head region.
Identifier: XPO:0133543
